GO term: regulation of myoblast differentiation
Species: Canis lupus familiaris
Database: Gene Ontology annotations
Description: Any process that modulates the frequency, rate or extent of myoblast differentiation. A myoblast is a mononucleate cell type that, by fusion with other myoblasts, gives rise to the myotubes that eventually develop into skeletal muscle fibers.
Identifier: GO:0045661
Parent terms: is a regulation of cell differentiation
Regulates: regulates myoblast differentiation
Child terms with annotated genes: negative regulation of myoblast differentiation (12); positive regulation of myoblast differentiation (14); regulation of cardiac muscle cell myoblast differentiation (1)
Aspect: biological process
Evidence codes: IBA biological aspect of ancestor; IEA electronic annotation

Genes annotated directly (4):
- FLOT2 (flotillin 2): involved in, IBA; IEA
- KLHL41 (kelch like family member 41): involved in, IBA; IEA
- TRIP4 (thyroid hormone receptor interactor 4): involved in, IEA
- ZFP36L1 (ZFP36 ring finger protein like 1): involved in, IEA

Further genes annotated to more specific terms (25):
- A0A8I3Q4R3
- AKIRIN1 (akirin 1)
- ANKRD2 (ankyrin repeat domain 2)
- DDIT3 (DNA damage inducible transcript 3)
- HIF1AN (hypoxia inducible factor 1 subunit alpha inhibitor)
- ID3 (inhibitor of DNA binding 3)
- IGFBP3 (insulin like growth factor binding protein 3)
- LOC102152602 (uncharacterized LOC102152602)
- LRRC8A (leucine rich repeat containing 8 VRAC subunit A)
- MAP3K5 (mitogen-activated protein kinase kinase kinase 5)
- MAPK14 (mitogen-activated protein kinase 14)
- MSTN (myostatin)
- MUSTN1 (musculoskeletal, embryonic nuclear protein 1)
- MYF5 (myogenic factor 5)
- MYF6 (myogenic factor 6)
- MYOD1 (myogenic differentiation 1)
- MYOG (myogenin)
- NOTCH1 (notch receptor 1)
- PRICKLE1 (prickle planar cell polarity protein 1)
- SOX4 (SRY-box transcription factor 4)
- SOX9 (SRY-box transcription factor 9)
- SRA1 (steroid receptor RNA activator 1)
- TGFB1 (transforming growth factor beta 1)
- TMEM182 (transmembrane protein 182)
- XKR8 (XK related 8)
